Gene set: regulation of establishment of planar polarity
Species: Homo sapiens
Database: Harmonizome dataset GO Biological Process Annotations 2015
Description: Any process that modulates the rate, frequency or extent of the establishment of planar polarity, the coordinated organization of groups of cells in a tissue, such that they all orient to similar coordinates. (Gene Ontology, GO_0090175)
Link: http://amigo.geneontology.org/amigo/term/GO:0090175
Set type: biological process

Genes (22):
- SFRP2 (secreted frizzled related protein 2)
- SEC24B (SEC24 homolog B, COPII component)
- WNT5A (Wnt family member 5A)
- GRHL3 (grainyhead like transcription factor 3)
- DVL1 (dishevelled segment polarity protein 1)
- ROR2 (ROR family WNT receptor 2)
- CTHRC1 (collagen triple helix repeat containing 1)
- SFRP1 (secreted frizzled related protein 1)
- VANGL2 (VANGL planar cell polarity protein 2)
- ZNRF3 (zinc and ring finger 3)
- FZD1 (frizzled class receptor 1)
- DVL2 (dishevelled segment polarity protein 2)
- RAC1 (Rac family small GTPase 1)
- FZD6 (frizzled class receptor 6)
- FZD2 (frizzled class receptor 2)
- SFRP5 (secreted frizzled related protein 5)
- CELSR1 (cadherin EGF LAG seven-pass G-type receptor 1)
- WNT9B (Wnt family member 9B)
- MAGI2 (membrane associated guanylate kinase, WW and PDZ domain containing 2)
- DVL3 (dishevelled segment polarity protein 3)
- PTK7 (protein tyrosine kinase 7 (inactive))
- MED12 (mediator complex subunit 12)
